Organism: Homo sapiens
Source: miEAA, miRTarBase mature

microRNAs (2):
- hsa-miR-548u
- hsa-miR-7161-5p

microRNA set: XXYLT1
